nephron morphogenesis
Rattus norvegicus, Gene Ontology annotations

The process in which the anatomical structures of the nephron are generated and organized. A nephron is the functional unit of the kidney.

Identifier: GO:0072028
Parent terms: is a anatomical structure morphogenesis; part of kidney morphogenesis; part of nephron development
Child terms with annotated genes: mesenchymal stem cell maintenance involved in nephron morphogenesis (3); establishment of planar polarity involved in nephron morphogenesis (2); comma-shaped body morphogenesis (7); S-shaped body morphogenesis (8); nephron epithelium morphogenesis (81); metanephric nephron morphogenesis (19)
Aspect: biological process
Evidence codes: ISO sequence orthology

Genes annotated directly (1):
- Six2 (SIX homeobox 2): involved in, ISO

Further genes annotated to more specific terms (82):
- Adamts16 (ADAM metallopeptidase with thrombospondin type 1 motif, 16)
- Agt (angiotensinogen)
- Bcl2 (BCL2, apoptosis regulator)
- Bmp2 (bone morphogenetic protein 2)
- Bmp4 (bone morphogenetic protein 4)
- Cd44 (CD44 molecule)
- Cited1 (Cbp/p300 interacting transactivator with ED-rich tail 1)
- Commd5 (COMM domain containing 5)
- Ctnnb1 (catenin beta 1)
- Ctnnbip1 (catenin, beta-interacting protein 1)
- Ctns (cystinosin, lysosomal cystine transporter)
- Dchs1 (dachsous cadherin-related 1)
- Dchs2 (dachsous cadherin-related 2)
- Dlg1 (discs large MAGUK scaffold protein 1)
- Dspp (dentin sialophosphoprotein)
- Erbb4 (erb-b2 receptor tyrosine kinase 4)
- Eya1 (EYA transcriptional coactivator and phosphatase 1)
- Fat4 (FAT atypical cadherin 4)
- Fgf1 (fibroblast growth factor 1)
- Fgf2 (fibroblast growth factor 2)
- Fgf8 (fibroblast growth factor 8)
- Fmn1 (formin 1)
- Foxd1 (forkhead box D1)
- Gata3 (GATA binding protein 3)
- Gdnf (glial cell derived neurotrophic factor)
- Gli3 (GLI family zinc finger 3)
- Gpc3 (glypican 3)
- Greb1l (GREB1 like retinoic acid receptor coactivator)
- Grem1 (gremlin 1, DAN family BMP antagonist)
- Gzf1 (GDNF-inducible zinc finger protein 1)
- Hes1 (hes family bHLH transcription factor 1)
- Hes5 (hes family bHLH transcription factor 5)
- Hey1 (hes-related family bHLH transcription factor with YRPW motif 1)
- Hnf1b (HNF1 homeobox B)
- Hoxa11 (homeobox A11)
- Hoxd11 (homeobox D11)
- Hs2st1 (heparan sulfate 2-O-sulfotransferase 1)
- Hs3st3a1 (heparan sulfate-glucosamine 3-sulfotransferase 3A1)
- Hs3st3b1 (heparan sulfate-glucosamine 3-sulfotransferase 3B1)
- Ilk (integrin-linked kinase)
- Irx1 (iroquois homeobox 1)
- Irx2 (iroquois homeobox 2)
- Irx3 (iroquois homeobox 3)
- Kif26b (kinesin family member 26B)
- Klhl3 (kelch-like family member 3)
- Lama5 (laminin subunit alpha 5)
- Lgr4 (leucine-rich repeat-containing G protein-coupled receptor 4)
- Lhx1 (LIM homeobox 1)
- Lzts2 (leucine zipper tumor suppressor 2)
- Mir216a (microRNA 216a)
- Mir216b (microRNA 216b)
- Mir217 (microRNA 217)
- Myc (MYC proto-oncogene, bHLH transcription factor)
- Nog (noggin)
- Npnt (nephronectin)
- Osr1 (odd-skipped related transcription factor 1)
- Pax2 (paired box 2)
- Pax8 (paired box 8)
- Pbx1 (PBX homeobox 1)
- Pdgfrb (platelet derived growth factor receptor beta)
- Pgf (placental growth factor)
- Pkd1 (polycystin 1, transient receptor potential channel interacting)
- Pspn (persephin)
- Ptch1 (patched 1)
- Sall1 (spalt-like transcription factor 1)
- Shh (sonic hedgehog signaling molecule)
- Six1 (SIX homeobox 1)
- Smad4 (SMAD family member 4)
- Smo (smoothened, frizzled class receptor)
- Sox8 (SRY-box transcription factor 8)
- Sox9 (SRY-box transcription factor 9)
- Tacstd2 (tumor-associated calcium signal transducer 2)
- Tcf21 (transcription factor 21)
- Timeless (timeless circadian regulator)
- Tmem59l (transmembrane protein 59-like)
- Wnk4 (WNK lysine deficient protein kinase 4)
- Wnt1 (Wnt family member 1)
- Wnt11 (Wnt family member 11)
- Wnt4 (Wnt family member 4)
- Wnt6 (Wnt family member 6)
- Wnt9b (Wnt family member 9B)
- Wt1 (WT1 transcription factor)
